Organism: Homo sapiens
Source: Enrichr library DisGeNET
Set type: genes associated with a disease
Resource: https://www.disgenet.org

Genes (385):
ABCB11, ABCB4, ABCE1, ACKR2, ACTB, ADIPOQ, ADIPOR1, ADIPOR2, ADM, AFP, AGTR1, AHSA1, AIMP2, AKR1B10, ALAS2, ALB, AMPD1, APCS, APOB, APOC3, APOE, AXL, BACH1, BCL2, BCL6,
BOC, BRIP1, C3, C5, C5AR1, CASP3, CBLIF, CCL18, CCL2, CCL21, CCL3L1, CCL4, CCL4L1, CCL4L2, CCL5, CCL8, CCN2, CCND1, CCR1, CCR2, CCR5, CCR7, CD14, CD163, CD1C,
CD24, CD247, CD274, CD36, CD40LG, CD68, CD69, CD81, CD86, CDK2, CDKN2A, CEBPB, CECR, CELF1, CHI3L1, CLTC, CNR2, COMT, CPT1A, CR1, CRHR2, CRK, CRYGD, CSF2, CTLA4,
CX3CR1, CXCL1, CXCL10, CXCL11, CXCL12, CXCL8, CXCL9, CXCR3, CXCR4, CYP17A1, CYP24A1, CYP27B1, CYP2B6, CYP2C9, CYP2D6, CYP2E1, CYP2R1, CYP3A4, DDRGK1, DDX5, DDX53, DECR1, DEFB1, DEFB4A, DEFB4B,
DEPDC5, DHCR7, DHFR, DNAAF9, DPP4, EEF1A2, EGF, EGFR, EIF2AK2, EIF3A, ENG, ENPP2, EPO, ERG, ERVK-10, ERVK-18, ERVK-19, ERVK-20, ERVK-21, ERVK-24, ERVK-25, ERVK-6, ERVK-7, ERVK-8, ERVK-9,
ERVW-1, ETFA, F2R, F5, FAS, FASLG, FAT1, FBL, FBP1, FCAR, FCER2, FCGR3A, FCGR3B, FDFT1, FEV, FGF2, FH, FOS, FOXA2, FOXM1, FOXO1, FOXO3, FOXP3, FSCN1, FST,
GAD1, GALNT8, GC, GDF15, GEM, GER, GGT1, GGT2P, GGTLC3, GGTLC4P, GGTLC5P, GPT, GRAP2, GSR, GZMB, H3P44, HABP2, HAMP, HAVCR2, HBB, HFE, HHAT, HLA-A, HLA-B, HLA-C,
HLA-DPB1, HLA-DQA1, HLA-DQB1, HLA-DRB1, HLA-DRB3, HLA-E, HLA-G, HMGCR, HMOX1, HP, HPGDS, HSF4, HSPG2, HTR1A, IDO1, IFI35, IFNA1, IFNA13, IFNA2, IFNA4, IFNAR1, IFNAR2, IFNB1, IFNG, IFNGR2,
IFNL1, IFNL3, IFNL4, IFNLR1, IGF1, IGF1R, IGH, IL10, IL15, IL15RA, IL17C, IL18, IL18BP, IL1A, IL1B, IL1R1, IL1RN, IL2, IL21, IL21R, IL22, IL2RA, IL4, IL6, IL7,
IMPDH2, INPP5D, IRF1, IRF2, IRF7, ISG15, ISG20, ITGB6, ITPA, KIR2DL3, KIR2DS2, KIR3DL1, KLRC1, KLRC4-KLRK1, KLRD1, KLRK1, KNG1, KRAS, KRT18, KRT8, LAMB2, LDLR, LEP, LGALS3BP, LGALS9,
LOC105369230, LOC107987479, LTA, MAP3K8, MAPK1, MAPK14, MAPKAPK3, MARK2, MBL2, MBTPS1, MCM2, MCM7, MDM2, MIA2, MICA, MIR122, MIR146A, MIR17, MIR20A, MIR224, MIR33A, MIR7-3HG, MIR99A, MMP1, MMP2,
MMP9, MPP1, MT-CO2, MTHFR, MTOR, MTTP, MUC1, MX1, MXD1, NCAM1, NCR3, NLRP3, NOS2, NOTCH4, NR1I2, OAS1, OPRM1, P4HB, PAEP, PDCD1, PIK3R3, PKLR, PLA2G1B, PNPLA3, POLDIP2,
POLG2, PON1, POTEF, PPARA, PPARGC1A, PPP2R3B, PRF1, PRH1, PRH2, PRL, PSMB8, PSMD12, PSMD3, PTGS2, PTPA, PTX3, PWAR1, RBM45, RBP4, REN, REXO1L1P, RIGI, RNF19A, RNF7, RTEL1,
S100A9, SCARB1, SERPINA13P, SH2D1A, SLC11A1, SLC17A5, SLC22A1, SLC28A2, SLC28A3, SLC29A1, SLC4A1, SLC52A2, SMAD2, SMAD3, SMOC1, SMPD1, SOCS1, SOCS3, SOCS7, SOD2, SPEN, SPP1, SRD5A2, STAT1, STAT3,
STAT4, STMN2, TBX21, TCHP, TFRC, TGFA, TGFB1, TGFB2, THPO, TIMP1, TLR2, TLR3, TLR4, TLR7, TLR8, TM6SF2, TMSB4X, TNC, TNF, TNFRSF11B, TNFRSF1A, TNFRSF8, TNFSF4, TP53, TPO,
TRIM26, TWSG1, UBE2B, UCA1, UGT1A1, VDR, VEGFA, VIPR1, WRAP53, YME1L1

Gene list: Hepatitis C, Chronic
